Organism: Homo sapiens
Source: Harmonizome dataset CCLE Cell Line Gene Mutation Profiles
Set type: cell line
Association: gene-cell line associations by mutation of gene in cell line
Measurement: gene mutation by hybrid capture sequencing

Genes (60):
- AAK1 (AP2 associated kinase 1)
- ADAM17 (ADAM metallopeptidase domain 17)
- ADAM28 (ADAM metallopeptidase domain 28)
- ADGRG4 (adhesion G protein-coupled receptor G4)
- AKAP12 (A-kinase anchoring protein 12)
- ATF1 (activating transcription factor 1)
- BCR (BCR activator of RhoGEF and GTPase)
- CACNB2 (calcium voltage-gated channel auxiliary subunit beta 2)
- CATSPERB (catsper channel auxiliary subunit beta)
- CDK11B (cyclin dependent kinase 11B)
- CHRNA5 (cholinergic receptor nicotinic alpha 5 subunit)
- CILK1 (ciliogenesis associated kinase 1)
- CLTCL1 (clathrin heavy chain like 1)
- CTBP2 (C-terminal binding protein 2)
- DIABLO (diablo IAP-binding mitochondrial protein)
- EIF2AK1 (eukaryotic translation initiation factor 2 alpha kinase 1)
- EPHA6 (EPH receptor A6)
- ERC1 (ELKS/RAB6-interacting/CAST family member 1)
- ETV1 (ETS variant transcription factor 1)
- FLI1 (Fli-1 proto-oncogene, ETS transcription factor)
- GRIA3 (glutamate ionotropic receptor AMPA type subunit 3)
- HIF1A (hypoxia inducible factor 1 subunit alpha)
- HNF1A (HNF1 homeobox A)
- ILK (integrin linked kinase)
- ITGB1 (integrin subunit beta 1)
- ITPR2 (inositol 1,4,5-trisphosphate receptor type 2)
- KLK7 (kallikrein related peptidase 7)
- KMT2C (lysine methyltransferase 2C)
- LATS2 (large tumor suppressor kinase 2)
- MAF (MAF bZIP transcription factor)
- MAML3 (mastermind like transcriptional coactivator 3)
- MAP3K1 (mitogen-activated protein kinase kinase kinase 1)
- MAP3K14 (mitogen-activated protein kinase kinase kinase 14)
- MAPKAPK3 (MAPK activated protein kinase 3)
- MAST1 (microtubule associated serine/threonine kinase 1)
- MAST3 (microtubule associated serine/threonine kinase 3)
- MYB (MYB proto-oncogene, transcription factor)
- MYO3B (myosin IIIB)
- NCAM1 (neural cell adhesion molecule 1)
- NEK3 (NIMA related kinase 3)
- NFIA (nuclear factor I A)
- NIN (ninein)
- NR1H2 (nuclear receptor subfamily 1 group H member 2)
- PDGFRB (platelet derived growth factor receptor beta)
- PGGT1B (protein geranylgeranyltransferase type I subunit beta)
- POU5F1B (POU class 5 homeobox 1B)
- PRKD3 (protein kinase D3)
- PRKDC (protein kinase, DNA-activated, catalytic subunit)
- PSEN1 (presenilin 1)
- PTCH2 (patched 2)
- RAPGEF2 (Rap guanine nucleotide exchange factor 2)
- RPS6KB2 (ribosomal protein S6 kinase B2)
- SRPK1 (SRSF protein kinase 1)
- STK31 (serine/threonine kinase 31)
- TLK1 (tousled like kinase 1)
- TMEM123 (transmembrane protein 123)
- TP63 (tumor protein p63)
- TRPS1 (transcriptional repressor GATA binding 1)
- VEGFC (vascular endothelial growth factor C)
- ZNF608 (zinc finger protein 608)

Gene set: HS600T
